GO term: positive regulation of mitotic cytokinetic process
Species: Bos taurus
Database: Gene Ontology annotations
Description: Any process that activates or increases the frequency, rate or extent of mitotic cytokinetic process.
Identifier: GO:1903438
Synonyms: up regulation of mitotic cytokinetic process; up-regulation of mitotic cytokinetic process; upregulation of mitotic cytokinetic process
Parent terms: is a regulation of mitotic cytokinetic process; is a positive regulation of mitotic cytokinesis
Regulates: positively regulates mitotic cytokinetic process
Aspect: biological process
Evidence codes: IEA electronic annotation

Genes annotated directly: involved in, IEA (4):
NUP62, ECT2, ARF6, KIF20B
